Term: vagina (part 1 of 3)
Species: Sus scrofa
Database: TISSUES (Jensen lab), experiments channel; confidence from 1 to 5
Description: A canal in a female mammal that leads from the uterus to the external orifice of the genital canal.
Identifier: BTO:0000243
Parent terms: is a internal female genital organ
Aspect: BrendaTissueOBO

Genes annotated directly: confidence 0, Array (3502):
A0A286ZS45_PIG, A0A286ZW56_PIG, A0A287AP59_PIG, A0A287B4H3_PIG, A0A287B5P1_PIG, A0A287B8J8_PIG, A0A287BGX5_PIG, A0A287BKK9_PIG, A0A5G2QE41_PIG, A0A5G2QG23_PIG, A0A5G2QGQ9_PIG, A0A5G2QKY7_PIG, A0A5G2QQM5_PIG, A0A5G2QSM7_PIG, A0A5G2QZ01_PIG, A0A5G2QZE0_PIG, A0A5G2R0J5_PIG, A0A5G2RFA1_PIG, A0A5G2RGZ8_PIG, A0A5G2RHI4_PIG, A0A5G2RNA6_PIG, A1BG, A1CF, AAAS, ABAT,
ABCA1, ABCA3, ABCA6, ABCA7, ABCB6, ABCB9, ABCC3, ABCG5, ABCG8, ABHD1, ABHD10, ABHD11, ABHD14A, ABHD17C, ABHD4, ABL2, ABTB1, ACAD11, ACADL, ACADM, ACADS, ACAT1, ACBD5, ACBD6, ACE,
ACE2, ACER2, ACKR1, ACOT13, ACOT6, ACOT7, ACOX2, ACOX3, ACP6, ACSF2, ACSS2, ACVRL1, ACYP1, ADA, ADAM11, ADAM15, ADAM28, ADAM8, ADAMTS19, ADAMTS20, ADAMTS3, ADAMTS4, ADAMTSL4, ADAP1, ADAP2,
ADARB1, ADAT1, ADAT2, ADCY2, ADCY3, ADGRB3, ADGRF5, ADGRG5, ADGRG6, ADHFE1, ADI1, ADORA1, ADPGK, ADPRH, ADPRM, ADPRS, ADRA1B, ADRB1, ADSS2, AEN, AFG1L, AFG2B, AGAP3, AGBL5, AGR2,
AGT, AGTPBP1, AGTRAP, AHSG, AK1, AK2, AK5, AK8, AKAP5, AKAP7, AKIRIN2, AKR1B1, AKT2, ALDH16A1, ALDH1A2, ALDH1A3, ALDH1L1, ALDH4A1, ALDH5A1, ALDOC, ALG12, ALG14, ALG2, ALKBH2, ALKBH4,
ALKBH8, ALOX15B, ALOX5, ALOX5AP, ALPL, AMBP, AMDHD2, AMELX, AMIGO1, AMIGO3, AMMECR1, AMOTL2, AMT, ANAPC11, ANAPC15, ANGEL2, ANGPT2, ANGPTL1, ANGPTL7, ANK1, ANKRD11, ANKRD13B, ANKRD22, ANKRD29, ANKRD42,
ANKRD46, ANKRD60, ANKS1A, ANKS3, ANKS6, ANKZF1, ANO9, ANP32E, ANTKMT, AOC1, AP1AR, AP1G2, AP1S1, AP1S2, AP2S1, AP3M2, AP4B1, AP4S1, AP5M1, APBB1, APH1B, APLF, APOBEC3B, APOBEC4, APOE,
APOO, APOOL, APPL2, ARF3, ARHGAP11A, ARHGAP20, ARHGAP23, ARHGAP24, ARHGAP28, ARHGAP30, ARHGAP36, ARHGAP39, ARHGDIB, ARHGEF1, ARHGEF11, ARHGEF15, ARHGEF16, ARHGEF38, ARHGEF39, ARHGEF40, ARHGEF5, ARHGEF7, ARID3B, ARID4A, ARID5A,
ARK2C, ARL11, ARL4A, ARL9, ARMC3, ARMC7, ARMH4, ARNT2, ARPC3, ARRDC3, ARSB, ARSG, ART1, AS3MT, ASAH2, ASAP1, ASB13, ASB15, ASB2, ASCL4, ASNS, ASNSD1, ASPHD2, ASPM, ASTE1,
ASTN1, ASXL3, ATF5, ATG14, ATG16L1, ATG4C, ATG9B, ATL1, ATOH8, ATOSB, ATP10A, ATP10B, ATP10D, ATP1B2, ATP4B, ATP5ME, ATP5MG, ATP5MK, ATP6V0A4, ATP6V1D, ATP6V1F, ATP6V1H, ATPAF2, ATR, ATXN2L,
ATXN7L1, ATXN7L2, ATXN7L3, AVPI1, AXIN2, AZIN2, B3GNT4, B4GALNT2, B4GALT2, B4GALT3, B9D2, BACC1, BACH2, BAG1, BAG4, BAMBI, BANK1, BAP1, BAX, BBOF1, BBS12, BBS7, BCAM, BCAP29, BCAS4,
BCCIP, BCDIN3D, BCKDHB, BCL11A, BCL2L12, BCL2L14, BCL3, BCL6, BCL6B, BCL7A, BCL7B, BCOR, BCORL1, BDKRB2, BEND6, BEST1, BET1, BEX1, BFSP1, BHLHA9, BICD1, BICD2, BICDL1, BICRA, BID,
BIN3, BIVM, BLM, BLMH, BLOC1S1, BLOC1S2, BLOC1S5, BLTP2, BLTP3B, BLVRA, BMERB1, BMI1, BMP3, BMP6, BMPER, BOK, BOLA1, BOLA3, BPHL, BPIFA1, BPIFB2, BRINP2, BRMS1L, BRPF3, BSPRY,
BST1, BTBD17, BTBD19, BTBD8, BTC, BTD, BUD23, BUD31, C11orf1, C11orf54, C11orf80, C12H17orf75, C12orf10, C12orf49, C12orf56, C12orf65, C14H22orf15, C14orf119, C15H2orf69, C15orf39, C15orf48, C16orf58, C17H20orf96, C17orf80, C19orf12,
C1D, C1GALT1, C1GALT1C1, C1orf115, C1orf131, C1orf210, C1orf53, C1orf74, C1orf87, C1QC, C1QL3, C1QTNF3, C1RL, C2, C2CD2, C2CD3, C2orf72, C2orf73, C2orf76, C2orf88, C3H2orf42, C3orf18, C3orf67, C4A, C4H1orf52,
C4orf19, C4orf46, C5orf15, C5orf30, C5orf34, C6H19orf18, C6H19orf33, C6orf62, C7, C7orf50, C8G, C8orf34, C9orf116, C9orf131, C9orf135, CA10, CA5B, CA9, CACNA1D, CACNA1E, CACNA1I, CACNB3, CACNG5, CACNG6, CACYBP,
CADM2, CADM3, CADM4, CADPS2, CALCR, CALHM2, CALY, CAMK1D, CAMKK1, CAMSAP2, CAND2, CAPG, CAPN3, CAPRIN1, CAPRIN2, CARD10, CARD19, CARHSP1, CARS2, CASP10, CASP9, CASQ2, CASR, CASS4, CATSPER2,
CATSPERG, CBFA2T3, CBLN2, CBLN4, CBX4, CBX8, CC2D1B, CCAR2, CCBE1, CCDC102A, CCDC107, CCDC12, CCDC120, CCDC125, CCDC126, CCDC137, CCDC146, CCDC148, CCDC162P, CCDC17, CCDC191, CCDC24, CCDC33, CCDC59, CCDC61,
CCDC66, CCDC71, CCDC74B, CCDC81, CCDC92, CCL17, CCL19, CCL24, CCL28, CCL4, CCM2, CCN3, CCN4, CCN5, CCNE1, CCNE2, CCNJ, CCNQ, CCR10, CCSAP, CCT8L2, CD200, CD200R1, CD22, CD2BP2,
CD36, CD37, CD3G, CD40, CD44, CD53, CD68, CD69, CD72, CD79B, CD8A, CD93, CDC14A, CDC20B, CDC34, CDC37L1, CDC40, CDC42BPB, CDC42EP4, CDC6, CDCA2, CDCA7, CDH18, CDH22, CDH23,
CDHR3, CDK1, CDK11, CDK15, CDK2, CDK3, CDKL1, CDKL2, CDKN1A, CDKN3, CDPF1, CDR2L, CDS1, CDX2, CEACAM16, CEBPA, CECR2, CELA2, CELF1, CELSR3, CENPP, CENPQ, CEP104, CEP126, CEP131,
CEP135, CEP170B, CEP20, CEP290, CEP57, CEP76, CEP78, CEP85L, CERCAM, CERS6, CFAP157, CFAP20, CFAP221, CFAP300, CFAP36, CFAP44, CFAP52, CFAP69, CFAP73, CFAP96, CFB, CFP, CFTR, CGNL1, CGREF1,
CHAD, CHAF1B, CHCHD4, CHD1, CHD5, CHD7, CHDH, CHGB, CHMP1A, CHMP4C, CHMP6, CHN1, CHODL, CHPF, CHRD, CHRDL2, CHRNA9, CHRNB1, CHST12, CHST15, CHST7, CIAO1, CIB1, CIDEA, CIDEB,
CIITA, CIMAP1B, CIMIP1, CISD3, CISH, CITED4, CKAP2L, CLASRP, CLC, CLCF1, CLCN1, CLCN5, CLCN6, CLDN17, CLDN18, CLDN23, CLDN7, CLDN8, CLEC11A, CLEC19A, CLEC1A, CLEC2B, CLEC2D, CLEC7A, CLIC2,
CLIP2, CLK3, CLN5, CLN8, CLPTM1L, CLRN3, CLSPN, CLSTN3, CLYBL, CMAH, CMKLR1, CMKLR2, CMPK2, CMTM5, CMTM7, CMTR2, CNDP1, CNGA2, CNIH3, CNKSR3, CNMD, CNN2, CNNM3, CNNM4, CNOT10,
CNOT6, CNP, CNPY2, CNPY3, CNST, CNTN1, CNTN3, CNTN5, CNTN6, CNTNAP1, CNTNAP5, CNTROB, COA4, COG2, COIL, COL13A1, COL16A1, COL19A1, COL27A1, COL4A4, COL8A2, COL9A2, COLEC10, COLGALT2, COMMD2,
COMMD4, COMMD6, COMMD8, COMTD1, COP1, COPS7A, COPS9, CORO1A, CORO2A, COX10, COX17, COX18, CP, CPA6, CPEB1, CPLANE2, CPN1, CPNE5, CPOX, CPSF2, CPT2, CRACR2A, CREB3L4, CRELD2, CRISPLD1,
CRLS1, CRNN, CRPPA, CRTAC1, CRTAP, CRTC2, CRTC3, CRY1, CRYBB2, CRYBG1, CRYGN, CSAD, CSF1, CSF2, CSK, CSKMT, CSMD1, CSNK1G2, CSRNP1, CSTF2, CTBP2, CTCFL, CTDP1, CTF1, CTNNA2,
CTNNBIP1, CTNND2, CTPS1, CTRB2, CTRL, CTSS, CTTNBP2, CUEDC1, CUL4B, CUL5, CUTA, CUTC, CXCR4, CXorf38, CYB561D1, CYB5D2, CYB5R1, CYB5R3, CYBC1, CYP11A1, CYP21A1, CYP2B6B, CYP2J34, CYP2W1, CYP39A1,
CYP3A22, CYP4A24, CYP4B1, CYREN, CYRIA, CYRIB, DALRD3, DAP3, DARS2, DAW1, DBF4, DBH, DBNDD1, DBNL, DBP, DCAF10, DCAF11, DCAF13, DCAKD, DCBLD1, DCBLD2, DCLK2, DCLRE1A, DCLRE1B, DCPH1,
DCPS, DCTN3, DCX, DDRGK1, DDX23, DDX24, DDX31, DDX4, DDX51, DDX55, DDX56, DDX60, DEGS2, DENND11, DENND2A, DENND2B, DENND2C, DENND4B, DEUP1, DFFA, DFFB, DGAT1, DGKE, DGKZ, DGUOK,
DHCR7, DHRS4, DHX29, DHX30, DHX36, DHX40, DHX58, DIO3, DIP2B, DIPK2A, DIPK2B, DIS3, DIS3L, DIS3L2, DISP2, DISP3, DLEU7, DLGAP2, DLGAP5, DLL4, DMAP1, DMRTA2, DMRTB1, DMXL1, DNA2,
DNAAF5, DNAAF8, DNAH11, DNAI1, DNAI2, DNAJA3, DNAJB12, DNAJC12, DNAJC16, DNAJC17, DNAJC2, DNAJC21, DNAJC27, DNAJC9, DNAL1, DNHD1, DNPEP, DNTTIP1, DOCK10, DOCK4, DOCK5, DOK5, DOLK, DOLPP1, DPEP1,
DPF1, DPF3, DPM2, DPP10, DPP3, DPY19L4, DQX1, DRAXIN, DRC11, DRC2, DRC5, DRD2, DSE, DSG1, DSPP, DSTYK, DTNBP1, DTX3, DTX3L, DUOX1, DUOX2, DUS1L, DUSP10, DUSP13B, DUSP15,
DUSP19, DUSP2, DUSP28, DUSP3, DYM, DYNC1I1, DYNC2I1, DYRK1B, DYSF, DZIP1L, DZIP3, E2F1, E2F3, E2F5, E2F6, E2F7, EBF4, ECHDC3, ECT2L, EDAR, EDARADD, EDDM3B, EED, EEF1E1, EEF2K,
EEF2KMT, EEIG2, EFCAB12, EFCAB6, EFHC1, EFR3B, EGFL7, EGFLAM, EGLN2, EIF1B, EIF2AK1, EIF2AK3, EIF2B2, EIF2B3, EIF2D, EIF3M, EIF4E2, EIF4ENIF1, ELAC1, ELAPOR1, ELAVL3, ELL2, ELMOD1, ELMOD2, ELMOD3,
ELOVL1, EMC3, EMC8, EMC9, EME1, EMID1, EMILIN1, EMILIN3, EML2, EML3, ENGASE, ENOSF1, ENOX2, ENTR1, ENTREP1, ENTREP2, EPB41L3, EPCAM, EPG5, EPHA8, EPS8L1, ERBB2, ERBB3, ERCC4, ERCC6,
ERFE, ERI2, ERICH3, ERMP1, ERO1B, ESAM, ESM1, ESPNL, ESRP1, ESRRG, ETFRF1, ETNPPL, ETV3, EVC, EVI5, EVI5L, EVL, EXD2, EXD3, EXOC6, EXOG, EXOSC1, EXOSC2, EXTL2, EZH1,
F12, F1RF63_PIG, F1RHG2_PIG, F1RI37_PIG, F1RN91_PIG, F1RWE6_PIG, F1RXJ3_PIG, F1RYH2_PIG, F1S1H9_PIG, F1S1S3_PIG, F1S7L1_PIG, F1S975_PIG, F1S9H7_PIG, F1SAZ0_PIG, F1ST22_PIG, F1SUX2_PIG, F2RL2, FA2H, FABP5, FAM110B, FAM133B, FAM149A, FAM149B1, FAM161B, FAM169A,
FAM170B, FAM171A2, FAM177A1, FAM177B, FAM178B, FAM193A, FAM20C, FAM216B, FAM217B, FAM221B, FAM234A, FAM3A, FAM53C, FAM76B, FAM78A, FAM78B, FAM89A, FANCD2, FANCG, FANCI, FANCM, FARP2, FASTK, FASTKD2, FASTKD3,
FAXDC2, FBLIM1, FBLN2, FBLN7, FBP1, FBXL18, FBXL6, FBXO15, FBXO22, FBXO24, FBXO25, FBXO39, FBXO4, FBXO40, FBXO7, FBXW8, FCGBP, FCRLA, FCSK, FDXACB1, FEM1C, FERMT1, FES, FFAR4, FGD3,
FGD5, FGF10, FGF12, FGF8, FGFR3, FGG, FGGY, FGR, FHAD1, FHIP1B, FHIP2B, FIBIN, FIGLA, FITM1, FJX1, FKBP1B, FKBP3, FKBP5, FKBPL, FLOT2, FLT3, FLVCR1, FLYWCH1, FMN2, FN3KRP,
FNDC1, FNDC4, FNTB, FOS, FOXA2, FOXA3, FOXB1, FOXD4, FOXE3, FOXF2, FOXI2, FOXL1, FOXM1, FOXO4, FOXP2, FOXRED2, FREM2, FRG1, FRMD1, FRMD3, FRMD8, FRMPD2, FSD1L, FST, FTH1,
FUBP3, FUOM, FUT1, FUT2, FUT9, FXN, FXR2, FXYD3, FXYD5, FZD10, FZD6, G6PC3, GAA, GABARAPL2, GABPB1, GABPB2, GABRA3, GADD45G, GAL3ST4, GALNT12, GALNT16, GALNT18, GALNT3, GALNT5, GALNT9,
GALP, GAN, GANC, GAREM1, GAREM2, GARIN5A, GASK1A, GASK1B, GATA5, GATM, GBE1, GC, GCA, GCC1, GCC2, GCKR, GCLC, GDF9, GDPD2, GDPD5, GEMIN2, GEN1, GFER, GFI1B, GFRA4,
GGA3, GGH, GGNBP2, GGPS1, GGT5, GGTA1, GHDC, GIGYF2, GJA5, GJB7, GLA, GLE1, GLI1, GLI4, GLMP, GLRX3, GMPR, GMPS, GNB1L, GNB3, GNG13, GNG14, GNLY, GNPAT, GNRHR2,
GOLGA2, GOLGB1, GON4L, GON7, GOT1, GP2, GPA33, GPAT3, GPATCH1, GPATCH4, GPC4, GPD1L, GPD2, GPN1, GPR108, GPR137B, GPR153, GPR176, GPR183, GPR19, GPR39, GPR52, GPR63, GPR83, GPRASP2,
GPRC5B, GPRC5C, GPSM3, GPT, GPT2, GRAMD1B, GRAMD1C, GRAMD2A, GRAMD4, GRAP2, GRB10, GRB14, GREB1L, GRHL2, GRHPR, GRIA1, GRID2, GRIK3, GRIK5, GRIN2A, GRIN2C, GRIN3A, GRIP1, GRK4, GRK5,
GRK7, GRM7, GRP, GRTP1, GSDMD, GSE1, GSKIP, GSPT2, GSS, GSTO1, GSTZ1, GTF2H3, GTF3A, GTF3C1, GTPBP2, GUCY2D, GUF1, GUSB, GZMM, H2AC1, HACL1, HAND1, HAO2, HAS1, HAS2,
HAT1, HAUS5, HAUS7, HAVCR1, HAX1, HCLS1, HCRT, HDAC8, HDGFL1, HEBP2, HECA, HECTD3, HECTD4, HELQ, HEMK1, HENMT1, HEPACAM2, HEPH, HERC6, HES6, HEXIM2, HEY2, HFM1, HHIPL1, HIBCH,
HID1, HIGD1A, HINT3, HIRIP3, HIVEP1, HK1, HK3, HLF, HLX, HMCES, HMGA2, HMGB2, HMGB3, HMGCL, HMGN3, HMGXB3, HMOX1, HMOX2, HMX1, HMX2, HMX3, HNF1A, HNMT, HNRNPLL, HOXA11,
HOXA2, HOXA4, HOXA5, HOXA7, HOXA9, HOXB2, HOXB5, HOXB6, HOXB8, HOXC13, HOXD10, HOXD13, HOXD3, HOXD4, HOXD8, HOXD9, HPD, HPGD, HPRT1, HPS1, HPS5, HS1BP3, HS3ST3A1, HS3ST5, HS6ST3,
HSD11B1, HSD11B2, HSD17B1, HSD3B1, HSF1, HSPB9, HSPBAP1, HSPBP1, HTR7, HTT, HYAL1, HYKK, HYPK, I3LA07_PIG, I3LND9_PIG, I3LQ36_PIG, ICA1, ID1, IFFO1, IFFO2, IFI35, IFNA1, IFRD2, IFT38, IFT54,
IFT56, IFT74, IGDCC4, IGF2BP1, IGF2BP3, IGFALS, IGFBP2, IGSF10, IGSF11, IGSF8, IGSF9, IGSF9B, IHH, IKBKB, IL11RA, IL12A, IL15RA, IL17RC, IL18BP, IL21R, IL22RA1, IL25, IL2RG, IL33, IL34,
IL4R, ILF3, ILKAP, IMMP2L, IMP3, IMPA1, IMPDH1, INA, INF2, ING1, INKA2, INO80B, INO80E, INPP5D, INPP5J, INPP5K, INS, INSYN2A, INSYN2B, INTS11, INTS13, INTS2, INTS5, IPO4, IQCC,
IQSEC3, IQUB, IRAG2, IRAK1BP1, IRAK2, IRF2BP1, IRF6, IRF9, IRGQ, IRS4, ISCA2, ISG20L2, ISM1, ISM2, ISOC2, ISX, ITFG2, ITGA11, ITGA2B, ITGB1BP2, ITGB2, ITGB3, ITGB4, ITGB5, ITGBL1,
ITIH2, ITIH4, ITM2A, ITPKC, ITPR3, IVL, IYD, IZUMO1, IZUMO2, JADE1, JAG2, JAK2, JARID2, JMJD6, K7GKB8_PIG, K7GRN6_PIG, KASH5, KAT8, KATNB1, KAZALD1, KBTBD3, KCNA3, KCNB1, KCNC3, KCNC4,
KCND2, KCNG2, KCNG4, KCNH2, KCNJ11, KCNJ3, KCNK15, KCNK17, KCNU1, KCP, KCTD11, KCTD17, KCTD6, KCTD7, KDM3A, KDM4C, KDM6B, KDM7A, KDM8, KHDRBS3, KHK, KHNYN, KHSRP, KIAA0408, KIAA0513,
KIAA0586, KIAA0754, KIAA1143, KIAA1328, KIAA2012, KIAA2013, KIF14, KIF17, KIF18B, KIF1C, KIF20B, KIF21A, KIF26B, KIF2C, KIF3B, KIF3C, KIF4A, KIFC1, KIFC3, KISS1, KLF1, KLF9, KLHDC4, KLHDC7B, KLHDC8A,
KLHL1, KLHL14, KLHL21, KLHL23, KLHL29, KLHL3, KLHL32, KLHL33, KLHL35, KLHL41, KLHL5, KLHL8, KMT2B, KNDC1, KPNA5, KPNA7, KPTN, KRIT1, KRT10, KRT15, KRT25, KRT32, KRT72, KRT75, KSR1,
KY, KYNU, L1CAM, L2HGDH, L3MBTL2, L3MBTL3, LACC1, LACTB2, LAMC2, LAMP1, LANCL1, LAPTM5, LARS2, LCK, LCN15, LCN6, LCP1, LDLRAD1, LDLRAD2, LDLRAD3, LEMD2, LETM1, LETM2, LGI1, LGI3,
LGI4, LHFPL7, LHX2, LHX6, LIF, LIG1, LIG4, LIMK1, LIN37, LIN52, LIN7B, LIPE, LIPG, LIPM, LLPH, LMBRD1, LMLN, LMTK1, LMTK2, LMX1A, LMX1B, LNPEP, LNPK, LNX1, LNX2,
LOC100124654, LOC100152206, LOC100152428, LOC100152566, LOC100152710, LOC100152878, LOC100152940, LOC100153093, LOC100153094, LOC100153240, LOC100153340, LOC100153366, LOC100153598, LOC100153719, LOC100153925, LOC100154042, LOC100154182, LOC100154757, LOC100154979, LOC100156062, LOC100156119, LOC100156766, LOC100157785, LOC100157955, LOC100157987,
LOC100158011, LOC100512174, LOC100512210, LOC100512549, LOC100512926, LOC100513259, LOC100513362, LOC100513517, LOC100513863, LOC100513868, LOC100513889, LOC100514009, LOC100514860, LOC100515166, LOC100515551, LOC100515837, LOC100516084, LOC100516631, LOC100517129, LOC100517649, LOC100517900, LOC100518301, LOC100518330, LOC100519473, LOC100519710,
LOC100520042, LOC100520991, LOC100520992, LOC100521140, LOC100521562, LOC100522130, LOC100522401, LOC100523624, LOC100524508, LOC100524737, LOC100524873, LOC100525318, LOC100621521, LOC100622424, LOC100623999, LOC100624131, LOC100624136, LOC100624226, LOC100625662, LOC100625810, LOC100627167, LOC100737060, LOC100737069, LOC100737180, LOC100737912,
LOC100738412, LOC100738739, LOC100739490, LOC100739499, LOC102158088, LOC102164650, LOC110255172, LOC110255217, LOC110255360, LOC110258087, LOC110258323, LOC110258722, LOC110259001, LOC110259265, LOC396787, LOC641352, LONRF1, LONRF3, LOXL1, LOXL2, LOXL3, LOXL4, LPCAT1, LPIN1, LRATD1,
LRFN3, LRIF1, LRP11, LRP12, LRP2, LRP3, LRP8, LRRC1, LRRC18, LRRC24, LRRC32, LRRC3C, LRRC4, LRRC43, LRRC46, LRRC49, LRRC51, LRRC71, LRRC73, LRRC8B, LRRCC1, LRRFIP2, LRRIQ1, LRRN2, LRRTM3,
LRSAM1, LRTM2, LRWD1, LSM11, LSR, LTBR, LTV1, LY6H, LY75, LYN, LYPD1, LYPLA2, LYRM1, LYSMD4, LYVE1, MACO1, MAD2L2, MAFF, MAFK, MAGEB18, MAGEF1, MAGEL2, MAGI1, MAGOHB, MAIP1,
MAK, MAMDC4, MAMLD1, MAN2A2, MAN2C1, MANSC4, MAP1A, MAP1LC3A, MAP2K5, MAP3K13, MAP3K21, MAP3K6, MAP3K8, MAP6, MAP7D3, MAP9, MAPDA, MARK1, MARVELD2, MAST2, MAT2B, MAU2, MBD1, MBD6, MBP,
MC3R, MCEE, MCHR1, MCM10, MCM9, MCRIP2, MCRS1, MCUB, MDFI, MDFIC, MDGA1, MDGA2, ME1, ME2, ME3, MED10, MED12L, MED25, MED27, MED8, MEGF11, MEGF8, MEIS3, MELK, MEOX1,
MEOX2, MEPCE, MERTK, MESP1, METAP1D, METTL1, METTL13, METTL21A, METTL22, METTL25B, METTL2A, MFAP5, MFN2, MFSD8, MGAT2, MGAT3, MGAT4A, MGAT4C, MGAT5B, MGME1, MGST3, MIB2, MICAL1, MICALL1, MICALL2,
MICU3, MID1IP1, MID2, MIER1, MIIP, MINDY3, MINDY4, MIR105-2, MIR124A-2, MIR1285, MIR146B, MIR181B-2, MIR181C, MIR184, MIR187, MIR196A-2, MIR205, MIR218-1, MIR27A, MIR30D, MIR34A, MIR411, MIR484, MIR504, MIR505,
MIR652, MIR9-1, MIR935, MIR95, MIRLET7A-1, MKRN1, MKRN2, MKS1, MLH3, MLST8, MLX, MMAB, MMD, MMGT1, MMP11, MMP19, MMP24, MMP7, MN1, MNDA, MNX1, MOB3C, MOB4, MOCS3, MON1A,
MON1B, MORC3, MORN2, MOV10, MPC2, MPHOSPH8, MPI, MPLKIP, MPP7, MPZL2, MPZL3, MR1, MRC1, MREG, MRM1, MRM3, MROH6, MRPL10, MRPL12, MRPL19, MRPL2, MRPL22, MRPL28, MRPL35, MRPL43,
MRPL46, MRPS11, MRPS17, MRPS18A, MRPS18B, MRPS25, MRPS27, MRPS30, MRPS31, MRPS34, MRPS5, MRPS7, MRS2, MRTO4, MS4A12, MSANTD3-TMEFF1, MSH2, MSH5, MSI1, MSRB1, MSX1, MT1A, MTA2, MTAP, MTARC1,
MTCL1, MTCP1, MTERF1, MTERF2, MTERF3, MTFMT, MTFR2, MTG1, MTM1, MTMR10, MTMR14, MTMR4, MTOR, MTRR, MTX1, MVK, MVP, MX2, MYB, MYCL, MYCN, MYCT1, MYH14, MYH7, MYL1,
MYO18B, MYO1G, MYO5B, MYO5C, MYOM1, MYPOP, MYRIP, MYT1L, MZT1, N4BP3, NAA16, NAA30, NAA38, NAF1, NAGA, NALF2, NANOS1, NAPB, NCALD, NCF1, NCF4, NCKAP1L, NCKAP5, NCKIPSD, NCLN,
NCMAP, NDC1, NDC80, NDE1, NDOR1, NDP, NDRG2, NDST3, NDUFA1, NDUFA10, NDUFA3, NDUFA5, NDUFA8, NDUFAF2, NDUFAF3, NDUFAF5, NDUFAF6, NDUFAF7, NDUFB1, NDUFB11, NDUFB4, NDUFB5, NDUFB6, NDUFS5, NECAP2,
NECTIN1, NECTIN2, NEDD4, NEDD8, NEDD9, NEFM, NEIL1, NEK10, NEK11, NEK2, NEK3, NEK6, NEK8, NELFA, NELFB, NELL2, NEMP2, NEU1, NEURL1, NEURL1B, NEURL3, NEURL4, NFATC2, NFATC2IP, NFATC4,
NFKBIA, NFKBIE, NFRKB, NFYA, NGB, NGDN, NHLH2, NHSL3, NICOL1, NIM1K, NIP7, NIPAL3, NIT2, NKAIN1, NKAP, NKIRAS1, NKIRAS2, NKX1-2, NKX2-1, NKX2-4, NKX2-8, NKX3-1, NKX6-1, NLE1, NLGN1,
NLRC5, NLRP7, NME2, NME3, NME6, NMRAL1, NMT2, NMUR1, NOAZFP, NOB1, NOC4L, NOL10, NOL6, NOL8, NOP14, NOP2, NOP9, NOPCHAP1, NOS1AP, NOS2, NOX4, NPAS3, NPAT, NPC1, NPFF,
NPHP1, NPHP3, NPL, NPRL3, NPSR1, NPTXR, NPW, NPY2R, NQO1, NR1D1, NR1H2, NR2C2AP, NR3C1, NR5A1, NR5A2, NRAP, NRG3, NRG4, NRIP2, NRIP3, NRK, NSD1, NSMCE4A, NSRP1, NSUN3,
NSUN4, NSUN6, NSUN7, NT5C, NT5DC3, NT5E, NT5M, NTF3, NTF4, NTM, NTMT1, NTN3, NTN4, NTN5, NTPCR, NUB1, NUBPL, NUCB2, NUDCD3, NUDT1, NUDT11, NUDT13, NUDT16, NUDT17, NUDT5,
NUP35, NUP93, NXPE3, NXT1, OAS1, OASL, OAZ2, OBP2B, OCIAD2, ODAD2, ODAD4, OGFOD3, OGG1, OLFM3, OLFML1, OLIG1, OMA1, OMD, ONECUT2, OPA1, OPRK1, OR10A4, OR10Z1, OR51E2, OR6V1,
ORAI1, ORAI2, ORC1, ORC6, OSBP2, OSBPL10, OSBPL5, OSGEP, OSGEPL1, OSGIN2, OSR1, OTC, OTOS, OTUD6B, OTULIN, OXNAD1, P2RX1, P2RX2, P2RX5, P2RX6, P2RY10, P2RY12, P3H3, P3H4, P4HTM,
PAAF1, PACC1, PACSIN1, PADI2, PAFAH1B3, PAK1IP1, PAK3, PAK6, PALB2, PALM2AKAP2, PAMR1, PANX1, PAPPA2, PAQR3, PAQR4, PAQR6, PARD6B, PARD6G, PARP12, PARPBP, PARS2, PARVB, PARVG, PAX5, PBDC1,
PBX3, PCDH1, PCGF1, PCGF3, PCGF5, PCGF6, PCLO, PCMT1, PCNP, PCP4L1, PCSK2, PCSK4, PCSK9, PCYOX1L, PCYT1B, PDCD2L, PDCD7, PDE12, PDE1B, PDE1C, PDE4B, PDE7B, PDE9A, PDGFA, PDIA2,
PDIA5, PDIK1L, PDK2, PDP2, PDRG1, PDSS1, PDYN, PDZD11, PDZD7, PDZRN4, PEAR1, PEBP4, PEF1, PELP1, PENK, PER1, PERM1, PEX12, PEX13, PEX14, PEX6, PFDN4, PFDN6, PFKFB1, PFKFB2,
PFKFB4, PGAM2, PGAM5, PGAP3, PGAP6, PGLYRP1, PGM2, PGM3, PHC1, PHF1, PHF10, PHF13, PHF14, PHF23, PHF7, PHKB, PHLDA2, PHLPP2, PHTF1, PHYHD1, PHYHIP, PHYKPL, PI16, PIAS4, PIBF1,
PIDD1, PIEZO2, PIF1, PIGQ, PIGV, PIK3IP1, PIK3R4, PIKFYVE, PILRA, PIMREG, PIN1, PIP4K2C, PIR, PITPNM2, PITRM1, PITX2, PITX3, PKD1, PKDCC, PKLR, PKN3, PKNOX2, PKP1, PLA1A, PLA2G1B,
PLA2G3, PLA2G4A, PLA2R1, PLAA, PLAAT3, PLAG1, PLAU, PLCD3, PLCD4, PLCH1, PLCH2, PLCL1, PLD1, PLD4, PLEK2, PLEKHA2, PLEKHG3, PLEKHG5, PLIN2, PLIN3, PLIN4, PLK3, PLLP, PLP1, PLPP6,
PLPP7, PLPPR4, PLXNB1, PM20D1, PMEPA1, PMM1, PMS1, PMS2, PNCK, PNKP, PNLIP, PNO1, PNPLA2, PNPLA8, POFUT1, POFUT2, POLD1, POLE, POLE3, POLG, POLI, POLL, POLR1A, POLR1B, POLR1D,
POLR1E, POLR1F, POLR2J, POLR3B, POLR3C, POLR3E, POLR3F, POMT1, POP1, POP4, POU2AF1, POU6F2, PPEF1, PPID, PPIL1, PPIL6, PPIP5K1, PPL, PPM1L, PPM1M, PPOX, PPP1R10, PPP1R13L, PPP1R14A, PPP1R16B,
PPP1R1A, PPP1R21, PPP1R35, PPP1R36, PPP1R3B, PPP1R3D, PPP1R9B, PPP2R2C, PPP2R5A, PPP2R5B, PPP2R5D, PPP3R1, PPP4R4, PPP5C, PPP6R2, PPRC1, PPTC7, PRDM10, PRDM12, PRDM15, PRDM6, PREX2, PRF1, PRICKLE3, PRIM1,
PRIM2, PRKAA2, PRKAB1, PRKAR1B, PRKD2, PRKDC, PRKN, PRM2, PRMT7, PRMT9, PRND, PROCR, PROK1, PROM2, PROX1, PRPF40B, PRPS2, PRPSAP1, PRPSAP2, PRR19, PRR35, PRRC2B, PRRT2, PRSS16, PRSS22,
PRSS56, PSD, PSD3, PSEN2, PSMA2, PSMA5, PSMC2, PSMC3IP, PSMC6, PSMD14, PSMD6, PSMD9, PSMG4, PSRC1, PTCD2, PTCH1, PTCHD1, PTCRA, PTGES3, PTGR2, PTH1R, PTH2, PTK2B, PTPA, PTPN23,
PTPRC, PTPRE, PTPRJ, PTPRU, PTRH1, PTTG1, PUS7L, PUSL1, PWP2, PWWP3A, PXDC1, PYM1, PYROXD1, PYROXD2, QPCTL, QRFP, QRFPR, QRSL1, QSOX1, R3HCC1L, RAB11FIP1, RAB11FIP3, RAB11FIP4, RAB19, RAB25,
RAB27A, RAB29, RAB3B, RAB3IP, RAB4B, RABGAP1L, RABGGTA, RABL6, RAC2, RAD17, RAD51, RAD51B, RAD52, RAD54B, RAD54L2, RADIL, RAF1, RAI2, RALGPS1, RALGPS2, RAMAC, RANBP17, RANBP3L, RANBP6, RANGRF,
RAP1GAP, RAP1GDS1, RAPGEF4, RARA, RASA2, RASA3, RASGEF1A, RASGRP1, RASGRP3, RASL11B, RASSF1, RASSF10, RASSF4, RBBP9, RBFOX1, RBM12B, RBM14, RBM15B, RBM19, RBM23, RBM27, RBM41, RBM42, RBM4B, RBP1,
RCC1L, RCCD1, RCHY1, RDH14, RDH5, RECQL, RECQL5, REEP1, REEP6, REL, RELL1, RELN, RENBP, REV1, REXO1, RFLNB, RFTN1, RFX5, RFXANK, RGP1, RGR, RGS12, RGS17, RGS6, RHBDD1,
RHBDD3, RHBDF1, RHBDF2, RHOBTB3, RHOD, RILPL2, RIMBP2, RIMKLA, RIMS1, RIMS2, RIMS4, RINL, RINT1, RIPK1, RIPK4, RIPOR1, RIPOR2, RITA1, RMC1, RMDN3, RMI1, RNASEH1, RNF114, RNF121, RNF123,
RNF125, RNF135, RNF138, RNF141, RNF144B, RNF151, RNF152, RNF157, RNF167, RNF181, RNF182, RNF20, RNF214, RNF222, RNF40, RNF44, RNLS, RNPEPL1, ROBO4, ROPN1L, ROR2, RORB, RP1L1, RPAP1, RPL10L,
RPL17-C18orf32, RPL22, RPL26L1, RPL27, RPL38, RPP25L, RPRD1A, RPS11, RPS27A, RPS27L, RPS6KA1, RPS6KA2, RPS6KA5, RPS6KA6, RPTOR, RPUSD1, RPUSD3, RRH, RRM2B, RRN3, RRP12, RRS1, RSPH14, RTCA, RTF2,
RTRAF, RTTN, RUBCNL, RUFY3, RUFY4, RUMY1, RUSC1, RUVBL2, RWDD1, RWDD3, RXYLT1, S100A10, S100A12, S100A14, S100A2, S100PBP, SACK1D, SAE1, SAG, SAMD14, SAMD5, SAMTOR, SARNP, SART3, SASH3,
SASS6, SATB1, SAXO2, SBF1, SBSN, SBSPON, SCAF1, SCAMP5, SCAND1, SCARA5, SCARF2, SCART1, SCCPDH, SCIN, SCN2B, SCN3A, SCN4A, SCN5A, SCNM1, SCNN1D, SCO2, SCRN3, SCRT1, SCUBE1, SCUBE2,
SCUBE3, SCYL3, SDAD1, SDC1, SDCCAG8, SDF2L1, SDHD, SDSL, SEC11C, SEC14L2, SEC16B, SEC31B, SEC61G, SECISBP2, SELENBP1, SELENOM, SELENOO, SELENOS, SELENOT, SELP, SEMA3D, SEMA3F, SEMA3G, SEMA4C, SEMA4D,
SEMA4F, SEMA4G, SEMA6C, SEMA7A, SENP2, SEPHS1, SEPTIN3, SERAC1, SERINC2, SERPINA3-2, SERPINA5, SERPINB5, SERPINB8, SERTAD1, SESN1, SETD1A, SETD1B, SETD9, SEZ6L, SF3B6, SFI1, SFRP5, SFSWAP, SFT2D2, SFT2D3,
SFTA2, SFXN5, SGF29, SGMS2, SGO1, SGPP2, SGSM2, SGSM3, SGTB, SH2B1, SH2D3C, SH2D4B, SH2D6, SH3BP5L, SH3GL2, SH3GL3, SH3GLB2, SH3TC2, SHARPIN, SHCBP1, SHE, SHISA2, SHISAL1, SHOX2, SHPRH,
SHROOM2, SIDT1, SIGLEC5, SIK1, SIM1, SIRAL2, SIRT1, SIRT5, SIRT7, SIX2, SKA1, SKA3, SKAP1, SKAP2, SKIDA1, SKIL, SKOR2, SLA-DMB, SLC10A2, SLC11A1, SLC12A7, SLC12A9, SLC13A4, SLC15A2, SLC16A13,
SLC17A5, SLC18B1, SLC19A2, SLC1A1, SLC1A3, SLC20A2, SLC22A15, SLC22A23, SLC22A3, SLC24A2, SLC24A4, SLC25A15, SLC25A16, SLC25A20, SLC25A21, SLC25A22, SLC25A25, SLC25A26, SLC25A32, SLC25A47, SLC25A53, SLC26A1, SLC26A6, SLC27A2, SLC27A3,
SLC28A1, SLC28A3, SLC29A4, SLC2A11, SLC2A13, SLC2A4, SLC2A5, SLC2A7, SLC30A8, SLC33A1, SLC35A1, SLC35A3, SLC35B1, SLC35E2, SLC35E4, SLC35F2, SLC35F3, SLC35F5, SLC35F6, SLC35H1, SLC36A1, SLC36A4, SLC37A1, SLC38A10, SLC39A11,
SLC39A6, SLC39A8, SLC43A2, SLC44A3, SLC45A1, SLC45A2, SLC45A3, SLC45A4, SLC47A2, SLC4A1AP, SLC52A2, SLC5A1, SLC5A2, SLC5A6, SLC5A8, SLC60A2, SLC66A1, SLC66A2, SLC68A1, SLC6A14, SLC6A6, SLC75A1, SLC7A1, SLC8A3, SLC8B1,
SLC9A2, SLC9B2, SLCO1A2, SLCO2B1, SLCO5A1, SLFNL1, SLITRK5, SLITRK6, SLTM, SLU7, SLX4, SMAD3, SMAD6, SMAD7, SMARCD2, SMARCD3, SMARCE1, SMCP, SMG6, SMN1, SMOC1, SMPD2, SMPD3, SMPDL3A, SMUG1,
SMURF1, SMYD1, SMYD5, SNAP91, SNCA, SNPH, SNRPC, SNRPD3, SNRPE, SNTA1, SNTN, SNUPN, SNX11, SNX16, SNX18, SNX20, SNX25, SNX31, SNX33, SOAT1, SOCS7, SOD3, SOHLH1, SORBS3, SORCS3,
SORD, SOST, SOWAHB, SOX11, SOX21, SP110, SP6, SP7, SP9, SPACA9, SPAG16, SPAG6, SPAG8, SPATA13, SPATA20, SPATA2L, SPATA3, SPATA6, SPC25, SPCS1, SPDL1, SPEF2, SPHK1, SPHKAP, SPINK4,
SPINT1, SPMI, SPNS1, SPNS3, SPO11, SPR, SPRED3, SPRTN, SPRY2, SPRY4, SPRYD4, SPSB3, SPSB4, SPTB, SPTLC3, SRCIN1, SRD5A1, SRGAP1, SRL, SRPK2, SRPK3, SRRD, SRXN1, SS18L2, ssc-miR-1249,
ssc-miR-155-3p, ssc-miR-2366, ssc-miR-28-5p, ssc-miR-365-3p, ssc-miR-708-5p, ssc-miR-92a, SSTR1, SSX2IP, ST14, ST3GAL4, ST3GAL5, ST6GALNAC5, ST6GALNAC6, ST8SIA1, ST8SIA2, STAB1, STAG3, STAMBP, STAMBPL1, STARD10, STARD13, STC1, STC2, STEAP1, STEAP3,
STEAP4, STIM2, STING1, STK10, STK16, STK25, STK26, STK32A, STK33, STK40, STMN2, STMND1, STOML2, STON2, STRA8, STRIP1, STRIP2, STS-2, STX12, STX1A, STX1B, STX4, STX6, STXBP5, SUGCT,
SUGT1, SULT4A1, SUMF1, SUMF2, SUMO3, SUN1, SUPT6H, SUSD3, SUSD4, SUV39H1, SVOP, SYBU, SYCE2, SYDE2, SYN2, SYNDIG1, SYNDIG1L, SYNGR3, SYNJ1, SYNPO2L, SYT11, SYT13, SYTL5, TAC3, TACC3
